# Platelet CL0000233

Organism: Homo sapiens
Source: Enrichr library Azimuth Cell Types 2021
Set type: marker genes of a cell type
Resource: https://azimuth.hubmapconsortium.org/

Genes (12):
CAVIN2, CLU, F13A1, GNG11, GP9, H2AC6, NRGN, PF4, PPBP, PRKAR2B, RGS18, TUBB1
